# IGROV-1

Organism: Homo sapiens
Source: Harmonizome dataset GDSC Cell Line Gene Expression Profiles
Set type: cell line
Association: gene-cell line associations by differential expression of gene across cell lines
Measurement: gene expression by microarray

High expression (173):
CYP2C9, PARG, SCN7A, SEMA3D, LRIG2, CALCRL, MSH4, ZBTB10, LHX1, COBLL1, ERBB4, PNRC1, TRPC6, MINDY2, UGT8, KCNJ13, TAS2R10, PTPN3, PLCL1, UTRN, HOXB6, DLX6, BMPR1B, SUCLA2, EPB41L5,
MECOM, FXYD2, LGR4, PGM5, SCIN, ADD3, TLN2, TMEM144, RIPK2, MLLT10, HOXD12, GNAI1, PARD6B, CORIN, NUS1P3, AP2A2, SPTLC2, CARMIL1, PRODH, CYP2C18, CAPN9, FOXO1, AP3B1, GGTLC2, POGLUT2,
ADAM10, NTSR2, DPP4, ADAMTS9, SPON1, PREX2, LGI2, FBN2, SCN2A, MOXD1, MAN1A2, FOLR1, BOK, NABP1, ADM2, SALL1, CLDN16, SPRY1, PYGL, TBK1, LAMC1, TAF13, FGF18, TRIM45, KDM4A,
LIN28A, ZSCAN31, TCN2, ASRGL1, ARSD, RAB40B, BAG2, BAIAP2L2, NOS1, LMO4, GUCY1B2, GSR, PAX8, BBS7, VAV3, CCNI, SOX17, LARP7, SLC12A3, MEX3D, CAPZA2, LOC440792, DOCK1, ZNF286A, CCNJ,
CLCN1, SRY, RFX7, UNC93A, SLC3A1, B3GALT1, MIP, THRAP3, CLUL1, ADAM30, ZNF225, SGMS1, DPYD, KCNJ16, AUH, MFAP5, PTCH2, S100G, PAX2, ZHX3, RAP2A, TNFRSF11B, FABP3, MAP4K3, IFNA21,
TAS2R4, MYOZ1, SOD3, ZNF507, SGCE, NID2, ACE2, ADGRL2, MBIP, CHST2, DCAF6, ANXA4, JAK2, LRTM1, MMS19, MTA2, CDH16, HMGCR, AGTPBP1, UXS1, HSD17B2, ID4, KIRREL1, NPC1L1, FRAS1,
RANBP17, SLC20A2, TUBGCP5, CLXN, NXF1, BICC1, NAA35, RAB3B, ST13, LRP6, PLEKHA1, PTPRM, TES, KCNIP1, DLX5, GDF9, INSR, GLS, SNHG14, CLINT1, C5AR1, RCOR3, HOMER1

Low expression (125):
- FANCF (FA complementation group F)
- CTNNBL1 (catenin beta like 1)
- PTCD2 (pentatricopeptide repeat domain 2)
- CRADD (CARD and death domain containing adaptor protein)
- MT1E (metallothionein 1E)
- SLC16A6 (solute carrier family 16 member 6)
- SATB2 (SATB homeobox 2)
- CCDC15 (coiled-coil domain containing 15)
- OAS2 (2'-5'-oligoadenylate synthetase 2)
- JADE2 (jade family PHD finger 2)
- ATP13A3 (ATPase 13A3)
- ACYP1 (acylphosphatase 1)
- SAMD9 (sterile alpha motif domain containing 9)
- DGKB (diacylglycerol kinase beta)
- ESM1 (endothelial cell specific molecule 1)
- SOCS1 (suppressor of cytokine signaling 1)
- HPCAL4 (hippocalcin like 4)
- UBE2L6 (ubiquitin conjugating enzyme E2 L6)
- MRPS10 (mitochondrial ribosomal protein S10)
- IL27RA (interleukin 27 receptor subunit alpha)
- ANKH (ANKH inorganic pyrophosphate transport regulator)
- EBP (EBP cholestenol delta-isomerase)
- CHST4 (carbohydrate sulfotransferase 4)
- TFAP4 (transcription factor AP-4)
- MSH6 (mutS homolog 6)
- LTN1 (listerin E3 ubiquitin protein ligase 1)
- ZNF214 (zinc finger protein 214)
- HOXC10 (homeobox C10)
- IL1RN (interleukin 1 receptor antagonist)
- KCNAB2 (potassium voltage-gated channel subfamily A regulatory beta subunit 2)
- DTX2 (deltex E3 ubiquitin ligase 2)
- CCND3 (cyclin D3)
- LRRN2 (leucine rich repeat neuronal 2)
- SLC30A1 (solute carrier family 30 member 1)
- EFR3B (EFR3 homolog B)
- KRT8P12 (keratin 8 pseudogene 12)
- USP32 (ubiquitin specific peptidase 32)
- ORAI2 (ORAI calcium release-activated calcium modulator 2)
- FBXO41 (F-box protein 41)
- ENPP2 (ectonucleotide pyrophosphatase/phosphodiesterase 2)
- ERN2 (endoplasmic reticulum to nucleus signaling 2)
- PIGT (phosphatidylinositol glycan anchor biosynthesis class T)
- SLC4A10 (solute carrier family 4 member 10)
- MRM1 (mitochondrial rRNA methyltransferase 1)
- DDX31 (DEAD-box helicase 31)
- MMP2 (matrix metallopeptidase 2)
- CD300A (CD300a molecule)
- ACAD10 (acyl-CoA dehydrogenase family member 10)
- KLK2 (kallikrein related peptidase 2)
- ZBTB18 (zinc finger and BTB domain containing 18)
- EIF2B3 (eukaryotic translation initiation factor 2B subunit gamma)
- TFEB (transcription factor EB)
- HTR3A (5-hydroxytryptamine receptor 3A)
- ELAC1 (elaC ribonuclease Z 1)
- JAK1 (Janus kinase 1)
- CSTA (cystatin A)
- FLG (filaggrin)
- SMAP1 (small ArfGAP 1)
- ABHD2 (abhydrolase domain containing 2, acylglycerol lipase)
- PYY (peptide YY)
- TNFSF18 (TNF superfamily member 18)
- E2F3 (E2F transcription factor 3)
- KMO (kynurenine 3-monooxygenase)
- CNTN5 (contactin 5)
- DDX27 (DEAD-box helicase 27)
- ARMCX3 (armadillo repeat containing X-linked 3)
- UBA7 (ubiquitin like modifier activating enzyme 7)
- LSG1 (large 60S subunit nuclear export GTPase 1)
- HSPA1L (heat shock protein family A (Hsp70) member 1 like)
- BAGE (B melanoma antigen)
- ADAM5 (ADAM metallopeptidase domain 5 (pseudogene))
- MARCHF1 (membrane associated ring-CH-type finger 1)
- NDUFC2 (NADH:ubiquinone oxidoreductase subunit C2)
- NPR2 (natriuretic peptide receptor 2)
- IFT27 (intraflagellar transport 27)
- CDKN2D (cyclin dependent kinase inhibitor 2D)
- SMG5 (SMG5 nonsense mediated mRNA decay factor)
- H2BC11 (H2B clustered histone 11)
- SPINK1 (serine peptidase inhibitor Kazal type 1)
- ACOT11 (acyl-CoA thioesterase 11)
- NAV3 (neuron navigator 3)
- ADAM28 (ADAM metallopeptidase domain 28)
- TRIM68 (tripartite motif containing 68)
- DENR (density regulated re-initiation and release factor)
- RNASE2 (ribonuclease A family member 2)
- HMGA1 (high mobility group AT-hook 1)
- COL8A1 (collagen type VIII alpha 1 chain)
- SLC12A5 (solute carrier family 12 member 5)
- CORT (cortistatin)
- GNB1L (G protein subunit beta 1 like)
- LSP1 (lymphocyte specific protein 1)
- BID (BH3 interacting domain death agonist)
- SYNE1 (spectrin repeat containing nuclear envelope protein 1)
- TSKS (testis specific serine kinase substrate)
- FGL1 (fibrinogen like 1)
- NEURL1 (neuralized E3 ubiquitin protein ligase 1)
- SMG7-AS1 (SMG7 antisense RNA 1)
- TBC1D4 (TBC1 domain family member 4)
- ZDHHC14 (zDHHC palmitoyltransferase 14)
- CLSPN (claspin)
- INHBA (inhibin subunit beta A)
- CACNA1I (calcium voltage-gated channel subunit alpha1 I)
- DIDO1 (death inducer-obliterator 1)
- RELA (RELA proto-oncogene, NF-kB subunit)
- TGFB1I1 (transforming growth factor beta 1 induced transcript 1)
- GMPS (guanosine monophosphate synthase)
- EPM2A (EPM2A glucan phosphatase, laforin)
- CDH2 (cadherin 2)
- SLC2A3 (solute carrier family 2 member 3)
- CHN1 (chimerin 1)
- GSTM5 (glutathione S-transferase mu 5)
- COX7A2 (cytochrome c oxidase subunit 7A2)
- ZNF219 (zinc finger protein 219)
- NTN1 (netrin 1)
- PLOD3 (procollagen-lysine,2-oxoglutarate 5-dioxygenase 3)
- ABCA12 (ATP binding cassette subfamily A member 12)
- BCAN (brevican)
- MMP9 (matrix metallopeptidase 9)
- COL3A1 (collagen type III alpha 1 chain)
- NEUROD1 (neuronal differentiation 1)
- NUBPL (NUBP iron-sulfur cluster assembly factor, mitochondrial)
- ESR1 (estrogen receptor 1)
- CPNE1 (copine 1)
- DNAJB2 (DnaJ heat shock protein family (Hsp40) member B2)
- PLP2 (proteolipid protein 2)
